Organism: Homo sapiens
Source: Probes & Drugs

Targets (6):
- ADRB2 (adrenoceptor beta 2): cellular pActivity 5.5
- CALCR (calcitonin receptor): antagonist; biochemical pActivity 8.1
- CALCRL (calcitonin receptor like receptor): antagonist; biochemical pActivity 9.6
- CRCP (CGRP receptor component): antagonist
- CYP3A4 (cytochrome P450 family 3 subfamily A member 4): biochemical pActivity 4.77
- RAMP1 (receptor activity modifying protein 1): antagonist; biochemical pActivity 9.6

Compound: RIMEGEPANT
